# lncRNA-CTD-2108O9.1

Organism: Homo sapiens
Source: LncTarD

Positively regulated targets (1):
- LIFR (LIF receptor subunit alpha): Breast cancer, cell metastasis(-); PMID 29603493
